# G-protein activated inward rectifier potassium channel activity

Organism: Rattus norvegicus
Source: Gene Ontology annotations
Aspect: molecular function
Evidence codes: IDA direct assay; IEA electronic annotation; ISO sequence orthology; NAS non-traceable author statement

Enables the transmembrane transfer of a potassium ion by an inwardly-rectifying voltage-gated channel, where the inward rectification is due to a voltage-dependent block of the channel pore by a G protein. An inwardly rectifying current-voltage relation is one where at any given driving force the inward flow of K+ ions exceeds the outward flow for the opposite driving force.

Genes annotated directly (4):
- Kcnj9 (potassium inwardly-rectifying channel, subfamily J, member 9): contributes to, ISO | enables, IEA
- Kcnj5 (potassium inwardly-rectifying channel, subfamily J, member 5): contributes to, ISO | enables, IEA; ISO
- Kcnj3 (potassium inwardly-rectifying channel, subfamily J, member 3): contributes to, IEA; ISO | enables, IDA PMID:8234283; IDA PMID:8355805; IEA; ISO
- Kcnj6 (potassium inwardly-rectifying channel, subfamily J, member 6): contributes to, ISO | enables, IEA; ISO

Complexes and other annotated entities (1):
- I(KACh) inward rectifier potassium channel complex: enables, NAS PMID:19703462

Identifier: GO:0015467
Synonyms: G protein activated inward rectifier potassium channel activity; G protein enhanced inward rectifier potassium channel activity; G-protein enhanced inward rectifier potassium channel activity; G-protein-activated inward rectifier potassium channel activity; G-protein-enhanced inward rectifier potassium channel activity
Parent terms: is a inward rectifier potassium channel activity
